Gene list: ARHGAP28
Species: Homo sapiens
Database: Harmonizome dataset Pathway Commons Protein-Protein Interactions
Description: Rho GTPase activating protein 28.  (NCBI Entrez Gene Database, 79822)
Link: http://www.ncbi.nlm.nih.gov/gene/79822
Set type: interacting protein
Association: protein-protein associations from low-throughput or high-throughput protein-protein interaction data
Measurement: association by data aggregation

Genes (18):
- CDC42 (cell division cycle 42)
- RAC2 (Rac family small GTPase 2)
- RAC3 (Rac family small GTPase 3)
- RHOA (ras homolog family member A)
- RHOB (ras homolog family member B)
- RHOBTB1 (Rho related BTB domain containing 1)
- RHOBTB2 (Rho related BTB domain containing 2)
- RHOC (ras homolog family member C)
- RHOD (ras homolog family member D)
- RHOF (ras homolog family member F, filopodia associated)
- RHOG (ras homolog family member G)
- RHOH (ras homolog family member H)
- RHOJ (ras homolog family member J)
- RHOQ (ras homolog family member Q)
- RHOT1 (ras homolog family member T1)
- RHOT2 (ras homolog family member T2)
- RHOU (ras homolog family member U)
- RHOV (ras homolog family member V)
